# GOCC_SPHERICAL_HIGH_DENSITY_LIPOPROTEIN_PARTICLE

Organism: Mus musculus
Source: MSigDB 2026.2.Mm, GO cellular component

spherical high-density lipoprotein particle

Members (8):
Apoc2 Apom Clu Pon1 Hp Apoc3 Apoa2 Apoa1

Exact source: GO:0034366
